Organism: Homo sapiens
Source: GTRD 20.06
Method: at least one ChIP-seq meta-cluster of the factor in the promoter, -1000 to +100 bp from the transcription start site

Bound genes (3):
- CHD2 (chromodomain helicase DNA binding protein 2)
- ZNF280B (zinc finger protein 280B)
- SYF2P2 (SYF2 pre-mRNA splicing factor pseudogene 2)

Factor: XRCC3 (X-ray repair cross complementing 3)
